Organism: Homo sapiens
Source: Human Phenotype Ontology gene annotations

Genes with this phenotype in their diseases (5):
- CDKN2A (cyclin dependent kinase inhibitor 2A): Li-Fraumeni syndrome (ORPHA:524, occasional)
- CHEK2 (checkpoint kinase 2): Li-Fraumeni syndrome (ORPHA:524, occasional)
- MDM2 (MDM2 proto-oncogene): Li-Fraumeni syndrome (ORPHA:524, occasional)
- SMARCB1 (SWI/SNF related BAF chromatin remodeling complex subunit B1): rhabdoid tumor predisposition syndrome 1 (OMIM:609322)
- TP53 (tumor protein p53): adrenocortical carcinoma, hereditary (OMIM:202300, 1/1); Li-Fraumeni syndrome (ORPHA:524, occasional)

Phenotype: Choroid plexus carcinoma
Intraventricular papillary neoplasm derived from choroid plexus epithelium. Plexus tumors are most common in the lateral and fourth ventricles; while 80% of lateral ventricle tumors present in children, fourth ventricle tumors are evenly distributed in all age groups. Clinically, choroid plexus tumors tend to cause hydrocephalus and increased intracranial pressure. Histologically, choroid plexus papillomas correspond to WHO grade I, choroid plexus carcinomas to WHO grade III.
Identifier: HP:0030392
Parent terms: is a Abnormal choroid plexus morphology; is a Malignant neoplasm of the central nervous system
